Disease: cone-rod dystrophy and hearing loss 1
Species: Homo sapiens
Database: GenCC gene-disease validity submissions
Identifier: MONDO:0020778

Genes (1):
- CEP78 (centrosomal protein 78): strong (autosomal recessive, Ambry Genetics); strong (autosomal recessive, Labcorp Genetics (formerly Invitae)) PMID:27588451 PMID:27588452
